PIP4K2C
Homo sapiens, miEAA, miRTarBase mature

microRNAs (59):
hsa-miR-101-5p, hsa-miR-106b-5p, hsa-miR-1185-5p, hsa-miR-1238-5p, hsa-miR-125b-5p, hsa-miR-1324, hsa-miR-142-5p, hsa-miR-17-5p, hsa-miR-188-3p, hsa-miR-193b-3p, hsa-miR-20a-5p, hsa-miR-20b-3p, hsa-miR-20b-5p, hsa-miR-3120-3p, hsa-miR-3137, hsa-miR-3174, hsa-miR-3190-3p, hsa-miR-340-5p, hsa-miR-361-5p, hsa-miR-3617-3p, hsa-miR-3659, hsa-miR-3679-5p, hsa-miR-374a-3p, hsa-miR-451b, hsa-miR-4525,
hsa-miR-4534, hsa-miR-4658, hsa-miR-4668-5p, hsa-miR-4716-3p, hsa-miR-4758-5p, hsa-miR-4796-3p, hsa-miR-4802-5p, hsa-miR-5000-5p, hsa-miR-5010-5p, hsa-miR-519d-3p, hsa-miR-526b-5p, hsa-miR-545-3p, hsa-miR-548at-5p, hsa-miR-548az-5p, hsa-miR-548t-5p, hsa-miR-5590-3p, hsa-miR-5590-5p, hsa-miR-561-3p, hsa-miR-574-5p, hsa-miR-6079, hsa-miR-671-5p, hsa-miR-6729-3p, hsa-miR-6790-5p, hsa-miR-6794-5p, hsa-miR-6828-5p,
hsa-miR-6894-5p, hsa-miR-7109-3p, hsa-miR-7154-3p, hsa-miR-765, hsa-miR-766-5p, hsa-miR-8082, hsa-miR-877-3p, hsa-miR-921, hsa-miR-93-5p
